Organism: Homo sapiens
Source: Enrichr library Chromosome Location hg19
Set type: genes lying in a chromosome band
Resource: http://hgdownload.cse.ucsc.edu/downloads.html

Genes (1112):
AARS1, ABAT, ABCA15P, ABCA17P, ABCA3, ABCC1, ABCC11, ABCC12, ABCC6, ABCC6P1, ABCC6P2, ACD, ACSF3, ACSM1, ACSM2A, ACSM2B, ACSM3, ACSM5, ADAD2, ADAM3B, ADAMTS18, ADAT1, ADCY7, ADCY9, ADGRG1,
ADGRG3, ADGRG5, AFG3L1P, AGRP, AHSP, AKTIP, ALDOA, ALG1, AMDHD2, AMFR, ANKRD11, ANKRD26P1, ANKS3, ANKS4B, ANTKMT, AP1G1, APOBR, APOOP5, APRT, AQP8, ARHGAP17, ARHGDIG, ARL2BP, ARL6IP1, ARLNC1,
ARMC5, ASPHD1, ATF7IP2, ATMIN, ATP2A1, ATP2A1-AS1, ATP2C2, ATP6V0C, ATP6V0D1, ATXN1L, ATXN2L, AXIN1, B3GNT9, BAIAP3, BANP, BBS2, BCAR1, BCAR4, BCKDK, BCL7C, BCO1, BEAN1, BEAN1-AS1, BFAR, BICDL2,
BMERB1, BOLA2, BOLA2-SMG1P6, BOLA2B, BRD7, BRICD5, C16orf46, C16orf54, C16orf78, C16orf82, C16orf86, C16orf89, C16orf90, C16orf95, C16orf96, C1QTNF8, CA5A, CA7, CACNA1H, CACNG3, CALB2, CAPN15, CAPNS2, CARHSP1, CARMIL2,
CASC16, CASC22, CASKIN1, CASP16P, CBFA2T3, CBFB, CBLN1, CCDC102A, CCDC154, CCDC78, CCL17, CCL22, CCNF, CCP110, CD19, CD2BP2, CDH1, CDH11, CDH13, CDH15, CDH16, CDH3, CDH5, CDH8, CDIP1,
CDIPT, CDIPTOSP, CDK10, CDR2, CDT1, CDYL2, CEMP1, CENPBD1P, CENPN, CENPT, CEP20, CES1, CES1P1, CES1P2, CES2, CES3, CES4A, CES5A, CETP, CFAP119, CFAP20, CFAP263, CFDP1, CHD9, CHMP1A,
CHP2, CHST4, CHST5, CHST6, CHTF18, CHTF8, CIAO2B, CIAO3, CIAPIN1, CIBAR2, CIITA, CKLF, CKLF-CMTM1, CLCN7, CLDN6, CLDN9, CLEC16A, CLEC18A, CLEC18B, CLEC18C, CLEC19A, CLEC3A, CLMB, CLN3, CLUHP3,
CMC2, CMIP, CMTM1, CMTM2, CMTM3, CMTM4, CMTR2, CNEP1R1, CNGB1, CNOT1, CNTNAP4, COG4, COG7, COG8, COQ7, COQ9, CORO1A, CORO7, CORO7-PAM16, COTL1, COX4I1, COX6A2, CPNE2, CPNE7, CPPED1,
CRAMP1, CREBBP, CRISPLD2, CRNDE, CRYM, CSNK2A2, CTCF, CTF1, CTRB1, CTRB2, CTRL, CTU2, CX3CL1, CYB5B, CYBA, CYLD, DBNDD1, DCTN5, DCTPP1, DCUN1D3, DDX11L10, DDX19A, DDX19B, DDX28, DECR2,
DEF8, DEXI, DHODH, DHX38, DNAAF1, DNAAF8, DNAH3, DNAJA2, DNAJA3, DNASE1, DNASE1L2, DOC2A, DOK4, DPEP1, DPEP2, DPEP3, DRC4, DRC7, DUS2, DYNC1LI2, DYNLRB2, E2F4, E4F1, EARS2, ECI1,
EDC4, EEF2K, EEF2KMT, EIF3C, EIF3CL, ELMO3, ELOB, EMC8, EME2, EMP2, ENKD1, ENPP7P13, ERCC4, ERI2, ERN2, ERVK13-1, ESRP2, EXOC3L1, EXOSC6, FA2H, FAHD1, FAM157B, FAM157C, FAM234A, FANCA,
FBRS, FBXL16, FBXL19, FBXL19-AS1, FBXL8, FBXL9P, FBXO31, FCSK, FENDRR, FHOD1, FIMP1, FLJ21408, FLJ30679, FLJ42627, FLYWCH1, FLYWCH2, FOXC2, FOXC2-AS1, FOXF1, FOXL1, FRG2DP, FRG2KP, FTO, FTO-IT1, FUS,
GABARAPL2, GALNS, GAN, GAS8-AS1, GCSH, GDE1, GDPD3, GFER, GFOD2, GGA2, GINS2, GINS3, GLG1, GLIS2, GLIS2-AS1, GLYR1, GNAO1, GNAO1-AS1, GNG13, GNPTG, GOT2, GP2, GPR139, GPRC5B, GPT2,
GREP1, GRIN2A, GSE1, GSG1L, GSPT1, GTF3C1, HAGH, HAGHL, HAPSTR1, HAS3, HBA1, HBA2, HBM, HBQ1, HBZ, HCCAT5, HCFC1R1, HDIP1, HEATR3, HERC2P4, HERPUD1, HIRIP3, HMOX2, HP, HPR,
HS3ST2, HS3ST4, HS3ST6, HSBP1, HSD11B2, HSD17B2, HSD3B7, HSDL1, HSF4, HYDIN, IFT140, IFT38, IGFALS, IGSF6, IL17C, IL21R, IL21R-AS1, IL27, IL32, IL34, IL4R, INO80E, IQCK, IRF8, IRX3,
IRX5, IRX6, IST1, ITFG1, ITFG1-AS1, ITGAD, ITGAL, ITGAM, ITGAX, ITPRIPL2, JMJD8, JPH3, JPT2, KARS1, KAT8, KATNB1, KATNIP, KCNG4, KCTD13, KCTD19, KCTD5, KDM8, KIAA0513, KIF22, KIFC3,
KLHDC4, KLHL36, KNOP1, KRABD5, KREMEN2, LAT, LCAT, LCMT1, LCMT1-AS1, LCMT1-AS2, LDAF1, LDHD, LINC00235, LINC00254, LINC00273, LINC00304, LINC00311, LINC00917, LINC00919, LINC00920, LINC00921, LINC00922, LINC01081, LINC01082, LINC01177,
LINC01195, LINC01227, LINC01229, LINC01566, LINC01567, LINC01569, LINC01570, LINC01571, LINC01572, LINC02125, LINC02126, LINC02127, LINC02130, LINC02133, LINC02135, LINC02138, LINC02139, LINC02140, LINC02141, LINC02167, LINC02169, LINC02175, LINC02177, LINC02180, LINC02181,
LINC02182, LINC02185, LINC02186, LINC02188, LINC02189, LINC02192, LINC02911, LITAF, LMF1, LMF1-AS1, LOC100128770, LOC100129617, LOC100129697, LOC100131303, LOC100134368, LOC100190986, LOC100287036, LOC100288162, LOC100289580, LOC100505915, LOC100505942, LOC100506083, LOC100506281, LOC101927131, LOC101927272,
LOC101927480, LOC101927793, LOC101927814, LOC101927817, LOC101928035, LOC101928417, LOC101928446, LOC101928557, LOC101928595, LOC101928659, LOC101928682, LOC101928708, LOC101928737, LOC101929613, LOC102723373, LOC102723385, LOC102723692, LOC102723753, LOC102724084, LOC102724163, LOC102724467, LOC102724927, LOC105371038, LOC105371046, LOC105371049,
LOC105371083, LOC105371184, LOC105371267, LOC105371328, LOC105371335, LOC105371414, LOC105376772, LOC106660606, LOC106699570, LOC283856, LOC283922, LOC339059, LOC388242, LOC388282, LOC390705, LOC400541, LOC400553, LOC554206, LOC606724, LOC613038, LOC643802, LOC652276, LOC729159, LOC729652, LOC730183,
LOHAN2, LONP2, LPCAT2, LRRC36, LUC7L, LYRM1, MAF, MAFTRR, MAP1LC3B, MAPK3, MAPK8IP3, MARF1, MARVELD3, MATCAP1, MAZ, MBTPS1, MC1R, MCRIP2, MEAK7, MEFV, MEIOB, METRN, METTL22, METTL26, METTL9,
MGRN1, MIR1225, MIR1273H, MIR138-2, MIR140, MIR1538, MIR1910, MIR193B, MIR193BHG, MIR1972-1, MIR1972-2, MIR3176, MIR3177, MIR3178, MIR3179-1, MIR3179-2, MIR3179-3, MIR3179-4, MIR3180-1, MIR3180-2, MIR3180-3, MIR3180-4, MIR3180-5, MIR3181, MIR3182,
MIR328, MIR365A, MIR3670-1, MIR3670-2, MIR3670-3, MIR3670-4, MIR3677, MIR3680-1, MIR3680-2, MIR3935, MIR4426, MIR4516, MIR4517, MIR4518, MIR4519, MIR4717, MIR4718, MIR4719, MIR4720, MIR4721, MIR4722, MIR484, MIR5093, MIR5095, MIR5189,
MIR548W, MIR5587, MIR6126, MIR6504, MIR6506, MIR6511A1, MIR6511A2, MIR6511A3, MIR6511A4, MIR6511B1, MIR6511B2, MIR662, MIR6767, MIR6768, MIR6769A, MIR6770-1, MIR6770-2, MIR6770-3, MIR6771, MIR6772, MIR6773, MIR6774, MIR6775, MIR6859-1, MIR6859-2,
MIR6859-3, MIR6859-4, MIR6862-1, MIR6862-2, MIR6863, MIR762, MIR762HG, MIR7641-2, MIR7854, MIR8058, MIR8065, MIR940, MLKL, MLST8, MLYCD, MMP15, MMP2, MMP25, MMP25-AS1, MON1B, MOSMO, MPG, MPHOSPH6, MPV17L, MRPL28,
MRPS34, MRTFB, MSLN, MSRB1, MT1A, MT1B, MT1DP, MT1E, MT1F, MT1G, MT1H, MT1IP, MT1JP, MT1L, MT1M, MT1X, MT2A, MT3, MT4, MTHFSD, MTRNR2L4, MTSS2, MVD, MVP, MYH11,
MYL11, MYLK3, N4BP1, NAA60, NAE1, NAGPA, NAGPA-AS1, NDE1, NDRG4, NDUFAB1, NDUFB10, NECAB2, NETO2, NFAT5, NFATC2IP, NFATC3, NHERF2, NHLRC4, NIP7, NKD1, NLRC3, NLRC5, NME3, NME4, NMRAL1,
NOB1, NOD2, NOL3, NOMO1, NOMO2, NOMO3, NOXO1, NPIPA1, NPIPA2, NPIPA3, NPIPA5, NPIPA7, NPIPA8, NPIPB11, NPIPB13, NPIPB15, NPIPB3, NPIPB4, NPIPB5, NPIPB6, NPIPB8, NPIPB9, NPRL3, NPW, NQO1,
NRN1L, NSMCE1, NTAN1, NTHL1, NTN3, NUBP1, NUBP2, NUDT16L1, NUDT21, NUDT7, NUP93, NUPR1, NUTF2, OGFOD1, OR1F1, OR1F2P, OR2C1, ORAI3, ORC6, OSGIN1, OTOA, OTOAP1, PABPN1L, PAGR1, PALB2,
PAM16, PAQR4, PARD6A, PARN, PDF, PDIA2, PDILT, PDP2, PDPK1, PDPR, PDXDC1, PDXDC2P-NPIPB14P, PDZD9, PGAP6, PGP, PHAF1, PHKB, PHKG2, PHLPP2, PIEZO1, PIGQ, PKD1, PKD1L2, PKD1L3, PKD1P1,
PKD1P3-NPIPA1, PKD1P4-NPIPA8, PKD1P5-LOC105376752, PKD1P6-NPIPP1, PKMYT1, PLA2G10, PLA2G15, PLCG2, PLEKHG4, PLK1, PLLP, PMFBP1, PMM2, POLR2C, POLR3E, POLR3K, PPL, PPP4C, PRDM7, PRKCB, PRM1, PRM2, PRM3, PRMT7, PRR14,
PRR25, PRR35, PRRT2, PRSS21, PRSS22, PRSS27, PRSS30P, PRSS33, PRSS36, PRSS41, PRSS53, PRSS54, PRSS8, PSKH1, PSMB10, PSMD7, PSME3IP1, PTX4, PYCARD, PYCARD-AS1, PYDC1, QPRT, RAB11FIP3, RAB26, RAB40C,
RABEP2, RANBP10, RBBP6, RBFOX1, RBL2, REXO5, RFWD3, RGS11, RHBDF1, RHBDL1, RHOT2, RIPOR1, RMI2, RNF151, RNF166, RNF40, RNPS1, ROGDI, RPGRIP1L, RPL13, RPL3L, RPS15A, RPS2, RPUSD1, RRAD,
RRN3, RRN3P1, RRN3P2, RRN3P3, RSL1D1, RSPRY1, RUSF1, SALL1, SBK1, SCNN1B, SCNN1G, SDR42E1, SEC14L5, SEPHS2, SEPTIN1, SEPTIN12, SETD1A, SETD6, SEZ6L2, SF3B3, SGF29, SH2B1, SHCBP1, SHISA9, SIAH1,
SLC12A3, SLC12A4, SLC22A31, SLC38A7, SLC38A8, SLC5A11, SLC5A2, SLC68A2P, SLC6A10P, SLC6A2, SLC7A5, SLC7A5P2, SLC7A6, SLC7A6OS, SLC9A5, SLX1A, SLX1A-SULT1A3, SLX1B, SLX1B-SULT1A4, SLX4, SMG1, SMG1P1, SMG1P2, SMG1P3, SMG1P5,
SMG1P6, SMG1P7, SMIM22, SMPD3, SNAI3, SNAI3-AS1, SNHG19, SNHG9, SNN, SNORA10, SNORA119, SNORA30, SNORA3C, SNORA46, SNORA50A, SNORA64, SNORA70D, SNORA78, SNORA80C, SNORD111, SNORD111B, SNORD13H, SNORD148, SNORD60, SNORD68,
SNORD71, SNRNP25, SNTB2, SNX20, SNX29, SNX29P1, SNX29P2, SOCS1, SOX8, SPATA2L, SPATA33, SPG7, SPIRE2, SPMIP8, SPN, SPNS1, SPSB3, SRCAP, SRL, SRRM2, SRRM2-AS1, SSTR5, SSTR5-AS1, ST3GAL2, STUB1,
STX1B, STX4, SULT1A1, SULT1A2, SULT1A3, SULT1A4, SYCE1L, SYNGR3, SYT17, TAF1C, TANGO6, TAOK2, TAT, TAT-AS1, TBC1D10B, TBC1D24, TBL3, TBX6, TCF25, TEDC2, TEKT5, TELO2, TENT4B, TERB1, TERF2,
TERF2IP, TFAP4, TGFB1I1, THAP11, THOC6, THUMPD1, TIGD7, TK2, TLCD3B, TMC5, TMC7, TMED6, TMEM114, TMEM170A, TMEM186, TMEM204, TMEM208, TMEM219, TMEM231, TMEM265, TNFRSF12A, TNFRSF17, TNP2, TNRC6A, TOX3,
TP53TG3, TP53TG3B, TP53TG3C, TP53TG3D, TP53TG3E, TP53TG3F, TP53TG3HP, TPPP3, TPSAB1, TPSB2, TPSD1, TPSG1, TRADD, TRAF7, TRAP1, TRAPPC2L, TRIM72, TSC2, TSNAXIP1, TSR3, TUBB3, TUFM, TVP23A, TXNDC11, TXNL4B,
UBALD1, UBE2I, UBE2MP1, UBFD1, UBN1, UMOD, UNKL, UQCC4, UQCRC2, URAHP, USB1, USP10, USP31, USP7, UTP4, VAC14, VAC14-AS1, VASN, VAT1L, VKORC1, VN1R3, VPS35, VPS35L, VPS4A, VPS9D1,
VPS9D1-AS1, VWA3A, WASIR2, WDR24, WDR59, WDR90, WFDC1, WFIKKN1, WWOX, WWP2, XPO6, XYLT1, YBX3P1, YPEL3, ZC3H18, ZC3H7A, ZCCHC14, ZDHHC1, ZDHHC7, ZFHX3, ZFP1, ZFP90, ZFPM1, ZG16, ZG16B,
ZKSCAN2, ZNF174, ZNF19, ZNF200, ZNF205, ZNF205-AS1, ZNF213, ZNF213-AS1, ZNF23, ZNF263, ZNF267, ZNF276, ZNF319, ZNF423, ZNF469, ZNF48, ZNF500, ZNF597, ZNF598, ZNF629, ZNF646, ZNF668, ZNF688, ZNF689, ZNF747,
ZNF75A, ZNF764, ZNF768, ZNF771, ZNF778, ZNF785, ZNF821, ZNF843, ZNRF1, ZP2, ZSCAN10, ZSCAN32

Gene list: chr16
